Gene list: PMC5121332-ncomms13396-s3.xlsx-D4 Up Lmo2 Bound genes-Unnamed 6
Species: Homo sapiens
Database: Enrichr library Rummagene signatures
Study: PMC5121332
Set type: gene sets mined from supplementary tables of open-access papers
Resource: https://rummagene.com/

Labelled up (55):
ADAM23, ANGPTL4, ANKRD1, AXIN2, BMP4, C2, CALML5, CCN1, CD151, CEMIP2, CLDN4, COL1A2, CRELD1, CSF1, EDN1, EHD4, ELMO1, FAM20A, GADD45G, GCNT2, GDNF, GLDC, HAS2, HHEX, HTRA3,
IGF1, INSC, ITGB1, KCNAB1, MGLL, NCAM1, NDRG1, NUAK1, PACS2, PAQR7, PDLIM2, PITX2, PLAU, PLOD2, PODNL1, POP4, PRICKLE1, PSTPIP1, RASGRP3, SDK1, SEMA5A, SORCS2, SPHK1, STARD5, TGFB2,
TGFBI, TIMP3, TM4SF1, TSC22D1, TUFT1
